# testis (part 5 of 12)

Organism: Mus musculus
Source: Alliance of Genome Resources curated wild-type expression
Aspect: anatomical structure

Genes expressed here, continued:
- Lztfl1: (TS28, RT-PCR) PMID:17332066; (TS24, RT-PCR) PMID:17332066; 2 more
- Chn1: (TS28, knock-in reporter) PMID:24194600
- Lce1f: (TS28, knock-in reporter) PMID:24194600
- Ebf2: (TS23, RNA in situ)
- Exosc1: (TS28, RT-PCR); (TS28, RT-PCR) PMID:37940010; 1 more
- Npas1: (TS23, RNA in situ)
- Atrn: (TS28, knock-in reporter) PMID:24194600
- Aph1c: (TS28, knock-in reporter) PMID:24194600
- Padi2: (TS21, RT-PCR) PMID:30185873; (TS28, knock-in reporter) PMID:24194600
- Slc7a1: (TS28, RT-PCR) PMID:9334265
- Neurod4: (TS23, RNA in situ)
- Tubb5: (TS28, northern) PMID:3839797; (TS20, RNA in situ); 2 more
- Rilpl2: (TS28, knock-in reporter) PMID:24194600
- Gtf2f2: (TS20, RNA in situ); (TS23, RNA in situ)
- Pcsk5 (proprotein convertase subtilisin/kexin type 5): (TS28, RT-PCR) PMID:16354705; (TS28, knock-in reporter) PMID:24194600
- Mrps25: (TS28, knock-in reporter) PMID:24194600; (TS28, RT-PCR) PMID:32987154; 1 more
- Nudt13: (TS28, knock-in reporter) PMID:24194600
- Ecd: (TS23, RNA in situ)
- Csrnp2: (TS28, northern) PMID:17726538
- Nek6: (TS28, northern) PMID:10964517
- Slc9a4: (TS28, knock-in reporter) PMID:24194600
- Nr2c1: (TS23, RNA in situ); (TS28, northern) PMID:8595902
- Ccdc33: (TS28, knock-in reporter) PMID:24194600
- Spmip6: (TS28, RT-PCR) PMID:19213785
- Ppp1r15a: (TS28, northern) PMID:12824288
- Mak: (TS28, northern) PMID:8359591
- Gna11: (TS28, knock-in reporter) PMID:24194600; (TS23, RNA in situ)
- Phtf1: (TS28, knock-in reporter) PMID:24194600
- Amh: (TS23, RNase protection) PMID:10571183; (TS23, northern) PMID:1782869; 65 more
- Mettl4-ps1: (TS23, RT-PCR) PMID:20339383; (TS28, RT-PCR) PMID:20339383
- Smoc1: (TS21, RT-PCR) PMID:19842175; (TS20, RT-PCR) PMID:19842175; 3 more
- Casp3: (TS20, immunohistochemistry) PMID:35119382; (TS22, immunohistochemistry) PMID:35119382; 7 more
- Lpar3: (TS28, RT-PCR) PMID:11313151; (TS28, northern) PMID:11313151; 2 more
- Hbb-y: (TS22, RNA in situ); (TS24, RNA in situ); 1 more
- Tnfrsf12a: (TS23, RNA in situ); (TS28, northern) PMID:10551889
- Clca3a2: (TS28, RT-PCR) PMID:11483609
- Poc1b: (TS28, knock-in reporter) PMID:24194600
- Adam12: (TS21, RNA in situ)
- Eif1ad: (TS28, knock-in reporter) PMID:24194600
- 4930563E18Rik: (TS20, RT-PCR) PMID:19864314; (TS21, RT-PCR) PMID:19864314
- Sh3bgr: (TS28, RT-PCR) PMID:12466854
- Prss23: (TS21, RNA in situ)
- Chgb: (TS28, RT-PCR)
- Mboat4: (TS28, knock-in reporter) PMID:24194600
- Pgm3: (TS26, northern) PMID:12051830; (TS28, northern) PMID:12051830
- Slc35a2: (TS28, northern) PMID:10578063
- D11Pas29: (TS28, RT-PCR) PMID:12383505
- Kcne1: (TS28, RT-PCR) PMID:12466854
- Myrip: (TS28, RT-PCR) PMID:12221080
- Tfdp2 (transcription factor Dp 2): (TS28, northern) PMID:9000141
- Midn: (TS28, northern) PMID:10974535
- Ccndbp1: (TS28, northern) PMID:9186056; (TS28, RT-PCR)
- 2310061I04Rik: (TS28, RT-PCR) PMID:17431699
- Fam120c: (TS28, RT-PCR) PMID:14585507
- Anxa8: (TS28, northern) PMID:17082908
- Fbxo25: (TS28, northern) PMID:16278047
- F13a1: (TS28, knock-in reporter) PMID:24194600
- Srpra: (TS23, RNA in situ)
- Fkbp3 (FK506 binding protein 3): (TS28, northern) PMID:15908283
- Irf6: (TS28, RT-PCR) PMID:21574244
- Tmem119: (TS28, northern) PMID:20025746
- Hoxd10: (TS23, RNA in situ)
- Trit1: (TS28, knock-in reporter) PMID:24194600
- Gpx3: (TS28, knock-in reporter) PMID:24194600
- Ldlr: (TS23, RNA in situ); (TS28, northern) PMID:8013374; 1 more
- Cops5 (COP9 signalosome subunit 5): (TS28, northern) PMID:15183309; (TS23, RNA in situ)
- Fjx1: (TS28, knock-in reporter) PMID:24194600
- Itih5: (TS20, RT-PCR) PMID:32274496; (TS22, RT-PCR) PMID:32274496; 4 more
- Gigyf1: (TS28, northern) PMID:12771153
- Zbtb25: (TS23, RNA in situ)
- Sry: (TS22, RT-PCR) PMID:22496664; (TS20, RNase protection) PMID:7600978; 38 more
- Preb: (TS23, RNA in situ)
- Cog7: (TS28, knock-in reporter) PMID:24194600
- Tes (testin LIM domain protein): (TS28, RT-PCR) PMID:15546883
- Mdm4: (TS28, northern) PMID:8895579; (TS28, northern) PMID:11404026
- Grm3: (TS28, knock-in reporter) PMID:24194600; (TS28, RT-PCR)
- Akap7: (TS28, knock-in reporter) PMID:24194600
- Rrp1: (TS28, RT-PCR) PMID:12466854
- Trim37: (TS23, RNA in situ)
- Patl1: (TS28, knock-in reporter) PMID:24194600
- Mnt: (TS23, RNA in situ)
- Topaz1: (TS24, RT-PCR) PMID:22069478; (TS20, RT-PCR) PMID:22069478; 4 more
- Shh: (TS28, knock-in reporter) PMID:24194600
- Rarres2: (TS23, RNA in situ)
- Sirt7: (TS28, northern) PMID:16618798; (TS28, western) PMID:16618798
- Inhbb: (TS22, RT-PCR) PMID:30067986; (TS28, knock-in reporter) PMID:24194600; 4 more
- Thbs3: (TS23, RNA in situ)
- Chtf18: (TS28, knock-in reporter) PMID:24194600; (TS28, western) PMID:18250106; 2 more
- Becn1: (TS28, RT-PCR) PMID:31059511
- Txk: (TS28, knock-in reporter) PMID:24194600; (TS28, northern) PMID:7829530; 1 more
- Htr1b (5-hydroxytryptamine (serotonin) receptor 1B): (TS28, knock-in reporter) PMID:24194600
- Mapk1: (TS23, RNA in situ); (TS28, northern) PMID:14566055; 3 more
- Hmga2 (high mobility group AT-hook 2): (TS23, RNA in situ)
- Zc3h8: (TS23, RNA in situ); (TS28, northern) PMID:11318609
- Cdkl5: (TS28, northern) PMID:9721213; (TS28, RT-PCR) PMID:27315173
- Dppa1: (TS28, knock-in reporter) PMID:24194600
- Lrrc40: (TS20, RNA in situ)
- Plod2: (TS28, western) PMID:16996725; (TS28, RT-PCR) PMID:11157981; 1 more
- Dact1: (TS28, RT-PCR) PMID:24681206; (TS28, northern) PMID:16881060; 1 more
- Naip2: (TS28, RT-PCR) PMID:11030753; (TS23, RNA in situ)
- Itih4: (TS28, knock-in reporter) PMID:24194600; (TS28, RT-PCR) PMID:15939374
- Zfp26: (TS28, northern) PMID:3143103
- Prom1 (prominin 1): (TS24, RNA in situ)
- Spag17: (TS28, knock-in reporter) PMID:24194600
- Ckap5: (TS28, knock-in reporter) PMID:24194600
- Tigd5: (TS23, RNA in situ)
- Abcb7: (TS28, northern) PMID:16467350
- Gramd1b: (TS23, RNA in situ) PMID:21267068
- Lrrn4: (TS21, RNA in situ)
- Phf3: (TS23, RNA in situ)
- Slc6a9: (TS28, knock-in reporter); (TS28, RT-PCR)
- Lamtor1: (TS28, knock-in reporter) PMID:24194600; (TS28, northern) PMID:19177150
- Cluh: (TS28, western) PMID:28188211
- Cntn2: (TS28, RT-PCR) PMID:24982181
- Ctnnb1: (TS27, immunohistochemistry) PMID:19124014; (TS28, RT-PCR); 2 more
- Map2k2: (TS23, RNA in situ)
- D11Pas21: (TS28, RT-PCR) PMID:12383505
- Tacc2: (TS28, northern) PMID:11847113; (TS23, RNA in situ)
- Natd1: (TS23, RNA in situ) PMID:21267068
- Fscn3: (TS28, RT-PCR) PMID:19343791
- Ppp1r14b: (TS23, RNA in situ); (TS28, northern) PMID:8670283; 1 more
- Bptf: (TS23, RNA in situ)
- Flnb: (TS28, knock-in reporter) PMID:24194600
- Ring1: (TS23, RNA in situ); (TS28, RT-PCR) PMID:15112104
- Fastkd5: (TS28, knock-in reporter) PMID:24194600
- Psme1: (TS28, knock-in reporter) PMID:24194600
- 4930449I24Rik: (TS28, RT-PCR) PMID:27914912
- Adcy5 (adenylate cyclase 5): (TS28, RT-PCR)
- Neat1: (TS28, RNA in situ) PMID:21444682; (TS28, RNA in situ) PMID:31299635; 4 more
- Tsks: (TS28, northern) PMID:9412477; (TS28, western) PMID:9412477
- Crkl: (TS27, western) PMID:7478571; (TS28, RT-PCR) PMID:14614146; 1 more
- Ryr1: (TS28, knock-in reporter) PMID:24194600
- Ece1: (TS28, northern) PMID:10811845
- Pfdn5: (TS28, knock-in reporter) PMID:24194600
- Tcea2: (TS28, RT-PCR) PMID:23169579; (TS23, RNA in situ)
- Klf14: (TS28, knock-in reporter) PMID:24194600
- Smarca1: (TS28, northern) PMID:11359880; (TS23, RNA in situ)
- Cdh2: (TS28, western) PMID:16279949; (TS23, RT-PCR) PMID:8879495; 4 more
- Pde7a: (TS28, RT-PCR) PMID:11027622
- Mthfd1: (TS28, knock-in reporter) PMID:24194600; (TS28, RT-PCR) PMID:24733394
- Gtf3a: (TS23, RNA in situ)
- Eya3: (TS28, northern) PMID:9049631; (TS23, RNA in situ)
- D130043K22Rik: (TS28, knock-in reporter) PMID:24194600
- Dnaaf4: (TS28, knock-in reporter) PMID:24194600; (TS28, RT-PCR) PMID:31107948
- Gfra4: (TS27, RNA in situ) PMID:10860579; (TS28, RNA in situ) PMID:10860579; 3 more
- Fbxw9: (TS28, knock-in reporter) PMID:24194600
- Edn2: (TS28, RT-PCR) PMID:10194519; (TS28, knock-in reporter) PMID:24194600
- App: (TS28, RT-PCR) PMID:12466854; (TS22, RNA in situ) PMID:12466854
- Nsd2: (TS23, RNA in situ)
- Slc35e2: (TS28, knock-in reporter) PMID:24194600
- Mier3: (TS23, RNA in situ)
- Dlgap5: (TS28, northern) PMID:18676373
- Igf1r: (TS28, RT-PCR); (TS28, RT-PCR) PMID:22154806
- Bcas3: (TS28, RT-PCR) PMID:16099728
- Htr2c: (TS28, RT-PCR)
- Itgb5: (TS28, RT-PCR); (TS28, northern) PMID:11936189
- Krt8: (TS20, immunohistochemistry) PMID:9810706
- Tpsb2: (TS28, RT-PCR) PMID:14583634
- Cdr1os: (TS28, RT-PCR) PMID:29887379
- Ppox: (TS28, RT-PCR)
- Grk5: (TS23, RNA in situ) PMID:21267068; (TS28, knock-in reporter); 3 more
- Marcks: (TS28, knock-in reporter) PMID:24194600
- Kcnq2: (TS28, RT-PCR)
- Insl6: (TS28, RT-PCR) PMID:19520787; (TS28, northern) PMID:19520787
- Tns3: (TS21, immunohistochemistry) PMID:28760667
- Nek7: (TS28, northern) PMID:10964517; (TS28, knock-in reporter) PMID:24194600
- Kcnip2: (TS28, RT-PCR) PMID:16112838
- Osbp (oxysterol binding protein): (TS28, RT-PCR) PMID:12215260
- Eif1b: (TS28, knock-in reporter) PMID:24194600
- Polq: (TS28, RT-PCR) PMID:15542845; (TS28, northern) PMID:15542845
- Pgpep1: (TS23, RNA in situ) PMID:21267068
- Clmn: (TS23, RNA in situ) PMID:21267068; (TS28, western) PMID:11386753; 2 more
- Kcnj15: (TS28, RT-PCR) PMID:12466854
- Jade1: (TS23, knock-in reporter) PMID:14612400; (TS23, RNA in situ)
- 1700047K16Rik: (TS23, RT-PCR) PMID:24048575; (TS27, RT-PCR) PMID:24048575; 2 more
- Syt17: (TS28, knock-in reporter) PMID:24194600
- Sart1: (TS23, RNA in situ); (TS28, knock-in reporter) PMID:24194600
- Cyp19a1: (TS28, knock-in reporter) PMID:24194600; (TS26, RT-PCR) PMID:7958412; 7 more
- Mir106b: (TS28, RT-PCR) PMID:17597072
- Ifitm2: (TS28, RT-PCR) PMID:18505827
- Prdm1: (TS23, RNA in situ); (TS21, RNA in situ)
- Sec11a: (TS23, RNA in situ) PMID:21267068
- Ptk7: (TS28, knock-in reporter) PMID:24194600; (TS28, northern) PMID:15019986
- Trib2: (TS28, knock-in reporter) PMID:24194600
- Dnase1l2: (TS28, knock-in reporter) PMID:24194600
- Plcz1: (TS28, RT-PCR) PMID:16943360
- Atp6v0a4: (TS28, RT-PCR) PMID:17971301; (TS28, knock-in reporter) PMID:24194600
- Pcdhb22: (TS28, knock-in reporter) PMID:24194600
- Gm10046: (TS27, RT-PCR) PMID:24048575; (TS23, RT-PCR) PMID:24048575; 2 more
- Elmod1: (TS28, knock-in reporter) PMID:24194600; (TS28, northern) PMID:22558334
- Pou2af1: (TS28, knock-in reporter) PMID:24194600; (TS28, RT-PCR)
- Sharpin: (TS23, RNA in situ)
- G3bp1: (TS28, knock-in reporter) PMID:24194600
- Pts: (TS28, knock-in reporter) PMID:24194600
- Fbxw11: (TS23, RNA in situ)
- Hirip3: (TS28, knock-in reporter) PMID:24194600
- Hoxc6: (TS23, RNA in situ); (TS20, RNA in situ) PMID:7905473; 2 more
- Prickle2: (TS21, RNA in situ); (TS28, RT-PCR) PMID:17868671
- Itpr1: (TS23, RNA in situ)
- Unc5cl: (TS21, RNA in situ)
- Bcl9l: (TS28, RT-PCR) PMID:24982181
- Kcnj10: (TS28, knock-in reporter) PMID:24194600
- Alg10: (TS28, knock-in reporter) PMID:24194600
- Bpifb1: (TS28, knock-in reporter) PMID:24194600
- Cbr3: (TS28, RT-PCR) PMID:12466854; (TS22, RNA in situ) PMID:12466854
- Sipa1l1: (TS28, knock-in reporter) PMID:24194600
- Edn1 (endothelin 1): (TS28, RT-PCR) PMID:10194519; (TS28, RT-PCR)
- Fkbp1b (FK506 binding protein 1b): (TS28, knock-in reporter) PMID:24194600
- Thrap3 (thyroid hormone receptor associated protein 3): (TS23, RNA in situ)
- Med31: (TS28, RT-PCR) PMID:17696610
- Zfp319 (zinc finger protein 319): (TS23, RNA in situ)
- Pitrm1: (TS28, RT-PCR) PMID:19877269
- Dlec1: (TS28, knock-in reporter) PMID:24194600
- Srsf11: (TS28, knock-in reporter) PMID:24194600
- Ctrb1: (TS20, RT-PCR) PMID:16844427
- Apbb1: (TS28, northern) PMID:8894693
- Fpr1: (TS28, knock-in reporter) PMID:24194600
- Fgf2: (TS20, RT-PCR) PMID:11599050; (TS28, knock-in reporter) PMID:24194600; 3 more
- Adgrf3 (adhesion G protein-coupled receptor F3): (TS28, RT-PCR) PMID:15780750; (TS28, northern) PMID:15780750
- Tcte2: (TS28, northern) PMID:9188755
- Nme2: (TS28, northern) PMID:12383506; (TS28, northern) PMID:10452942; 2 more
- Synm: (TS28, knock-in reporter) PMID:24194600
- Cmtr1: (TS28, RT-PCR) PMID:40902840
- Mthfd2l: (TS28, knock-in reporter) PMID:24194600; (TS28, RT-PCR) PMID:24733394
- Rab11a: (TS28, knock-in reporter) PMID:24194600
- Mir103-2: (TS21, RT-PCR) PMID:23946534
- Hsp90aa1: (TS23, RNA in situ) PMID:21267068
- Fam124b (family with sequence similarity 124, member B): (TS28, western) PMID:23285124; (TS28, RT-PCR) PMID:23285124; 1 more
- Iah1: (TS23, RNA in situ) PMID:21267068
- Tex101: (TS27, RT-PCR) PMID:20920470; (TS27, RT-PCR) PMID:15689535; 5 more
- Skint2: (TS28, RT-PCR) PMID:18408721
- Srd5a3: (TS28, knock-in reporter) PMID:24194600
- Cd44: (TS28, RT-PCR) PMID:24982181
- Cdk18: (TS28, northern) PMID:1437147
- Hectd4: (TS22, RT-PCR) PMID:20168089
- Camkmt: (TS20, RT-PCR) PMID:22844512; (TS21, RT-PCR) PMID:22844512
- Anks4b: (TS28, northern) PMID:15461667
- Sh3tc2: (TS28, knock-in reporter) PMID:24194600
- Mmp11: (TS22, RNA in situ) PMID:7743938; (TS27, RT-PCR) PMID:12815621
- Homez: (TS28, northern) PMID:12925734
- Zbtb7a: (TS23, RNA in situ)
- Zc3h3: (TS23, RNA in situ)
- Ren1: (TS23, RNA in situ) PMID:21267068; (TS20, RT-PCR) PMID:15533830; 4 more
- Noazfp: (TS23, RNA in situ)
- Kntc1: (TS28, knock-in reporter) PMID:24194600
- Rif1: (TS28, western) PMID:15042697; (TS28, immunohistochemistry) PMID:15042697; 3 more
- Apob: (TS28, RT-PCR) PMID:15265030
- Acap2: (TS28, RT-PCR) PMID:27330119
- Antxrl: (TS28, RT-PCR) PMID:29863500
- Ndel1: (TS28, western) PMID:11163260
- Zfp119a: (TS23, RNA in situ)
- Atoh7: (TS23, RNA in situ)
- Sox11: (TS21, RT-PCR) PMID:28118982; (TS26, RT-PCR) PMID:25234735; 6 more
- E2f6: (TS28, northern) PMID:11594747; (TS28, RT-PCR) PMID:14614146; 1 more
- Cdc42ep2: (TS23, RNA in situ)
- Sorbs3: (TS20, RNA in situ) PMID:11472845
- Cab39l: (TS28, knock-in reporter) PMID:24194600
- Spag5: (TS20, RNA in situ) PMID:23351521; (TS22, RNA in situ) PMID:23351521
- Nckap1l: (TS20, RNA in situ); (TS28, RT-PCR) PMID:19015308
- Maco1: (TS20, RNA in situ)
- Cxxc4: (TS21, RNA in situ)
- Gpc3: (TS21, RNA in situ) PMID:16844427
- Alcam: (TS23, RNA in situ)
- Msh4: (TS28, RT-PCR) PMID:15527976; (TS28, northern) PMID:15527976; 1 more
- Chek2: (TS23, RNA in situ)
- Fbxo38: (TS28, northern) PMID:14729953
- Lrrtm3: (TS28, knock-in reporter) PMID:24194600
- Zfp932: (TS23, RNA in situ); (TS28, RT-PCR) PMID:21177534
- Asap1 (ArfGAP with SH3 domain, ankyrin repeat and PH domain1): (TS28, northern) PMID:9819391; (TS28, western) PMID:9819391; 1 more
- Zscan21: (TS27, northern) PMID:1284028; (TS28, knock-in reporter) PMID:24194600; 4 more
- Clca3a1: (TS28, RT-PCR) PMID:19210762; (TS28, RT-PCR) PMID:11483609; 1 more
- Adrb1: (TS28, RT-PCR)
- U2af1: (TS28, RT-PCR) PMID:12466854; (TS23, RNA in situ)
- Aida: (TS23, RT-PCR) PMID:24048575; (TS20, RT-PCR) PMID:24048575; 2 more
- Amer1: (TS22, RNA in situ) PMID:20503382
- Ptpn9: (TS28, northern) PMID:16330817
- Pctp: (TS28, RNase protection) PMID:8645232
- Fibin: (TS28, RT-PCR) PMID:21615908
- Actn3: (TS26, RT-PCR) PMID:17332066; (TS24, RT-PCR) PMID:17332066; 2 more
- Rnf181: (TS23, RNA in situ) PMID:21267068
- Cdk14: (TS28, RNA in situ) PMID:9547506; (TS28, northern) PMID:9547506
- Slc75a1: (TS28, knock-in reporter) PMID:24194600
- Extl3: (TS28, northern) PMID:14618397
- Msgn1: (TS23, RNA in situ)
- Phgdh: (TS28, immunohistochemistry) PMID:39262797; (TS20, immunohistochemistry) PMID:39262797; 2 more
- Rrad: (TS28, northern) PMID:16221735; (TS28, knock-in reporter) PMID:24194600
- Dnm1: (TS28, knock-in reporter) PMID:24194600
- Sohlh1: (TS20, RT-PCR) PMID:16564520; (TS23, RT-PCR) PMID:16564520; 8 more
- Nek11: (TS28, knock-in reporter) PMID:24194600
- Cadps2: (TS28, RT-PCR) PMID:17428348; (TS28, RT-PCR) PMID:14715936
- Ngfr: (TS27, western) PMID:10491653; (TS20, RT-PCR) PMID:15533830; 3 more
- Cacybp: (TS28, knock-in reporter) PMID:24194600; (TS23, RNA in situ)
- Tle5: (TS28, northern) PMID:7916324; (TS28, northern) PMID:8369224
- Mast2 (microtubule associated serine/threonine kinase 2): (TS28, western) PMID:8246979; (TS27, northern) PMID:8246979; 1 more
- Itga5: (TS28, RT-PCR)
- Mir320: (TS28, RT-PCR) PMID:17597072
- C1ql4: (TS28, RT-PCR) PMID:20525073
- Pcbd2: (TS23, RNA in situ)
- Chd3: (TS23, RNA in situ); (TS28, northern) PMID:9407065
- Ptk2: (TS23, RT-PCR) PMID:20737507; (TS21, RT-PCR) PMID:20737507; 8 more
- Sec63: (TS28, knock-in reporter) PMID:24194600
- Lrrc3: (TS28, RT-PCR) PMID:12466854
- Wnt5b: (TS28, knock-in reporter) PMID:24194600; (TS21, RT-PCR) PMID:17055474; 6 more
- Tdrkh: (TS21, RNA in situ); (TS28, knock-in reporter) PMID:24194600
- Zfp451: (TS23, RNA in situ); (TS23, RNA in situ) PMID:21267068
- Nol4l: (TS28, knock-in reporter) PMID:24194600
- Pabpn1l (poly(A)binding protein nuclear 1-like): (TS28, RT-PCR) PMID:38057116
- Gtf3c1: (TS23, RNA in situ)
- Cldn19: (TS28, knock-in reporter) PMID:24194600
- Thap3: (TS23, RNA in situ)
- Atp1a4: (TS28, knock-in reporter) PMID:23229519
- Sirt3: (TS28, knock-in reporter) PMID:24194600
- C4b: (TS21, RNA in situ); (TS21, RNA in situ) PMID:19334288
- Sqstm1: (TS28, RT-PCR) PMID:31059511; (TS28, RT-PCR)
- Ifitm6: (TS28, RT-PCR) PMID:18505827
- 1700012B09Rik: (TS28, RT-PCR) PMID:28666954; (TS28, RT-PCR) PMID:27914912; 2 more
- Rasd2: (TS28, northern) PMID:15199135
- Rps18: (TS28, RT-PCR) PMID:15112104
- Neurog3: (TS28, RT-PCR) PMID:16564520; (TS28, RT-PCR) PMID:19014927; 2 more
- Hspa4: (TS23, RNA in situ)
- Smagp: (TS28, knock-in reporter) PMID:24194600
- Fxyd2: (TS28, RT-PCR) PMID:11526196
- Mrpl44: (TS28, RT-PCR) PMID:32376682; (TS28, RT-PCR) PMID:32987154
- Dppa4: (TS28, RT-PCR) PMID:16990585; (TS25, RT-PCR) PMID:16990585; 8 more
- Lhx1os: (TS20, RNA in situ)
- Tuba8: (TS28, RT-PCR) PMID:28388629; (TS28, RT-PCR) PMID:20466094; 2 more
- Zfp36l1: (TS23, RNA in situ); (TS28, RT-PCR)
- Eya4: (TS28, knock-in reporter) PMID:24194600
- Rogdi: (TS28, RT-PCR) PMID:11740862
- Bhlha15: (TS23, RNA in situ)
- Il2rg: (TS28, RT-PCR)
- Mlx: (TS28, knock-in reporter) PMID:24194600
- Sla: (TS28, northern) PMID:7543898
- Rpl28: (TS28, northern) PMID:7515017
- Mrgpre: (TS28, knock-in reporter) PMID:24194600
- Dppa3: (TS28, northern) PMID:11900980; (TS23, RNA in situ) PMID:21267068; 6 more
- Rgs3: (TS28, northern) PMID:12036301; (TS28, northern) PMID:11034339; 3 more
- Fhit: (TS28, western) PMID:16864578
- Smu1: (TS20, RNA in situ)
- Tbc1d24: (TS28, knock-in reporter) PMID:24194600; (TS28, RT-PCR) PMID:26668325
- Arf4: (TS28, knock-in reporter) PMID:24194600
- Smap2: (TS28, RT-PCR) PMID:21574244
- Pard3b (par-3 family cell polarity regulator beta): (TS28, knock-in reporter) PMID:24194600
- Rhox9: (TS23, RNA in situ); (TS20, RNase protection) PMID:10864470; 1 more
- Rab11b: (TS28, RT-PCR) PMID:15112104
- Otud6b: (TS28, knock-in reporter) PMID:24194600
- Pgs1: (TS28, knock-in reporter) PMID:24194600
- Tunar: (TS28, RT-PCR) PMID:35036403
- Corin (corin, serine peptidase): (TS28, northern) PMID:10329693
- Fhl1: (TS23, RNA in situ)
- Fkbpl: (TS28, knock-in reporter) PMID:24194600
- Safb: (TS28, RT-PCR) PMID:15798188
- Zbtb49: (TS23, RNA in situ)
- Eva1c: (TS22, RNA in situ) PMID:12466854; (TS28, RT-PCR) PMID:12466854
- Vgll3: (TS21, RNA in situ)
- Mir103-1: (TS21, RT-PCR) PMID:23946534
- Cd83: (TS28, knock-in reporter) PMID:24194600
- Katnb1: (TS28, knock-in reporter) PMID:24194600
- Kat5: (TS23, RNA in situ) PMID:17517537; (TS28, northern) PMID:12036595; 2 more
- Irak2 (interleukin-1 receptor-associated kinase 2): (TS28, knock-in reporter) PMID:24194600
- Vps37d: (TS28, knock-in reporter) PMID:24194600
- Aldh1a1: (TS26, northern) PMID:9166904; (TS20, RNA in situ) PMID:19618468; 13 more
- Sgpl1: (TS28, knock-in reporter) PMID:24194600
- Chst4: (TS28, northern) PMID:10435581
- Hmx2: (TS28, knock-in reporter) PMID:24194600
- Rhox13: (TS23, RNA in situ); (TS22, RT-PCR) PMID:22190708; 12 more
- Defb20: (TS28, knock-in reporter) PMID:24194600
- Ctdspl: (TS28, knock-in reporter) PMID:24194600
- Nelfb: (TS28, RT-PCR) PMID:19340312
- Arpc5l: (TS28, knock-in reporter) PMID:24194600
- Scaper: (TS23, RNA in situ)
- Lmo7: (TS28, northern) PMID:11829485
- Ajap1: (TS28, knock-in reporter) PMID:24194600
- Plekha2: (TS23, RNA in situ) PMID:21267068
- Hoxc5: (TS23, RNA in situ); (TS24, RNA in situ); 2 more
- Grtp1: (TS28, northern) PMID:11564724; (TS22, RT-PCR) PMID:11564724; 3 more
- Pank3 (pantothenate kinase 3): (TS28, knock-in reporter) PMID:24194600
- Rnf8: (TS23, RNA in situ)
- Snurf (SNRPN upstream reading frame): (TS23, RNA in situ) PMID:21267068
- Kif21a: (TS28, knock-in reporter) PMID:24194600
- Pik3r1 (phosphoinositide-3-kinase regulatory subunit 1): (TS23, RNA in situ); (TS28, northern) PMID:7542745
- Mir126a: (TS21, RT-PCR) PMID:23946534; (TS21, RT-PCR) PMID:20933514; 1 more
- Tgfa: (TS28, RT-PCR)
- Resf1: (TS20, RNA in situ) PMID:15861396
- D11Pas56: (TS28, RT-PCR) PMID:12383505
- Slc24a4 (solute carrier family 24 (sodium/potassium/calcium exchanger), member 4): (TS28, knock-in reporter) PMID:24194600
- Esrrb: (TS23, RNA in situ); (TS21, RT-PCR) PMID:15003627
- Timm10: (TS23, RNA in situ)
- Star: (TS22, RT-PCR) PMID:15533830; (TS22, RT-PCR) PMID:25725066; 14 more
- Acap3: (TS28, western) PMID:27330119; (TS28, RT-PCR) PMID:27330119
- Smc2: (TS28, RT-PCR); (TS28, northern) PMID:8649829
- Fzd3: (TS28, knock-in reporter) PMID:24194600
- Srrd: (TS20, RNA in situ)
- Tdrd6: (TS28, northern) PMID:17141210; (TS28, northern) PMID:19345099; 4 more
- Mcm7: (TS28, RT-PCR)
- Arrdc1: (TS28, knock-in reporter) PMID:24194600
- Wdr4: (TS28, RT-PCR) PMID:10950928; (TS28, RT-PCR) PMID:12466854
- Gstm6: (TS20, RT-PCR) PMID:19098141; (TS23, RT-PCR) PMID:19098141; 6 more
- Dnajc3: (TS28, RT-PCR)
- Cd99l2: (TS28, northern) PMID:12706889; (TS21, RNA in situ)
- Kti12: (TS28, knock-in reporter) PMID:24194600
- Cers6: (TS23, RNA in situ)
- Sp1: (TS23, RNA in situ)
- Ifngr2: (TS22, RNA in situ) PMID:12466854; (TS28, RT-PCR) PMID:12466854; 1 more
- Sct: (TS23, RNA in situ) PMID:21267068
- Arl5b: (TS28, RT-PCR) PMID:23747249
- Hinfp: (TS23, RNA in situ)
- Pkn2: (TS28, northern) PMID:8910519
- Foxd2: (TS23, RNA in situ)
- Tyro3: (TS28, northern) PMID:8889809; (TS28, northern) PMID:8346215; 2 more
- Zfp251: (TS23, RNA in situ)
- Cd247: (TS28, RT-PCR)
- Dnmt3b: (TS27, western) PMID:15567719; (TS22, western) PMID:15567719; 17 more
- Ccl17: (TS22, RT-PCR) PMID:32274496; (TS21, RT-PCR) PMID:32274496; 2 more
- Prc1: (TS20, RNA in situ); (TS20, RNA in situ) PMID:19334288
- Rab4a: (TS28, knock-in reporter) PMID:24194600
- Art5: (TS23, RNA in situ) PMID:21267068; (TS28, northern) PMID:11587854; 1 more
- Rps4x: (TS28, RT-PCR)
- Hmbs (hydroxymethylbilane synthase): (TS28, knock-in reporter) PMID:24194600
- Vegfa: (TS28, northern) PMID:9113979; (TS28, northern) PMID:8637916; 4 more
- Col14a1: (TS21, RT-PCR) PMID:19864314; (TS20, RT-PCR) PMID:19864314; 3 more
- Osbpl10: (TS28, RT-PCR) PMID:12215260; (TS23, RNA in situ) PMID:21267068
- Trim24: (TS26, RNA in situ) PMID:10525195; (TS28, northern) PMID:10525195
- Evi2b: (TS28, knock-in reporter) PMID:24194600
- Naip4 (NLR family, apoptosis inhibitory protein 4): (TS28, RT-PCR) PMID:11030753
- Zic3: (TS28, RNase protection) PMID:8557628; (TS23, RNA in situ)
- Ephb3: (TS28, northern) PMID:7478528
- Mmp12: (TS27, RT-PCR) PMID:12815621
- Dact2: (TS28, northern) PMID:16881060; (TS28, knock-in reporter) PMID:24194600
- Sbf2: (TS28, northern) PMID:16750429
- Kash5: (TS28, western) PMID:22826121; (TS28, RT-PCR) PMID:22826121
- Zfp646: (TS23, RNA in situ)
- Gtf2e2: (TS28, knock-in reporter) PMID:24194600; (TS23, RNA in situ) PMID:21267068
- Cfap157: (TS28, northern) PMID:27965440; (TS28, RT-PCR) PMID:27965440
- Paxbp1: (TS28, RT-PCR) PMID:12466854; (TS22, RNA in situ) PMID:12466854
- Col12a1: (TS21, RT-PCR) PMID:19864314; (TS20, RT-PCR) PMID:19864314
- Mpv17l2: (TS28, knock-in reporter) PMID:24194600
- Prpf19 (pre-mRNA processing factor 19): (TS20, RNA in situ)
- Setdb2: (TS28, northern) PMID:20826732; (TS22, RNA in situ) PMID:20826732; 1 more
- Maz: (TS23, RNA in situ); (TS24, RNA in situ) PMID:29432158
- Rps29: (TS28, RT-PCR)
- Mamld1: (TS20, RNA in situ) PMID:17086185
- Mrpl15: (TS28, RT-PCR) PMID:32987154
- Hunk: (TS22, RNA in situ) PMID:12466854; (TS28, RT-PCR) PMID:12466854
- Sf3a2: (TS22, RNase protection) PMID:8541848; (TS22, RT-PCR) PMID:11602354; 1 more
- Sav1 (salvador family WW domain containing 1): (TS28, northern) PMID:11027580
- Rgs22: (TS28, knock-in reporter) PMID:24194600
- Cyp2d26 (cytochrome P450, family 2, subfamily d, polypeptide 26): (TS28, RT-PCR) PMID:12745259
- Nlrp2: (TS28, knock-in reporter) PMID:24194600
- Vnn1: (TS21, RT-PCR) PMID:15533830; (TS22, RT-PCR) PMID:15533830; 4 more
- Trerf1: (TS28, northern) PMID:12556907; (TS23, RNA in situ)
- Top6bl (TOP6B like initiator of meiotic double strand breaks): (TS28, RT-PCR) PMID:26917764; (TS28, northern) PMID:26917764
- Bsg: (TS28, northern) PMID:9572580; (TS27, RT-PCR) PMID:12815621
- Hook1: (TS28, northern) PMID:13129914
- Znrf1: (TS23, RNA in situ)
- Ift46: (TS28, northern) PMID:17720815
- Six6: (TS23, RNA in situ)
- Col4a3: (TS28, northern) PMID:8562707; (TS27, northern) PMID:8562707; 1 more
- Hmces: (TS28, RT-PCR) PMID:29020633
- Sp7: (TS23, RNA in situ)
- Pafah1b2: (TS28, RT-PCR)
- Traf4: (TS23, RNA in situ)
- Fkbp9: (TS28, northern) PMID:10524204
- Fosl2: (TS23, RNA in situ); (TS23, RNA in situ) PMID:21267068; 1 more
- Btg4: (TS28, northern) PMID:10995567
- Elmod2: (TS28, knock-in reporter) PMID:24194600
- Tapt1: (TS28, RT-PCR) PMID:17151244
- Ube2g2: (TS28, RT-PCR) PMID:12466854
- Tuba1a: (TS28, RT-PCR) PMID:20466094; (TS28, RT-PCR) PMID:18603407; 2 more
- Timp3: (TS27, western) PMID:12815621; (TS22, western) PMID:12815621; 10 more
- Odf4: (TS28, knock-in reporter) PMID:24194600
- Rxfp1: (TS28, RT-PCR) PMID:15256493; (TS28, knock-in reporter) PMID:15256493
- Osbpl7: (TS28, RT-PCR) PMID:12215260; (TS23, RNA in situ)
- Clu: (TS28, northern) PMID:8354695; (TS22, RNA in situ) PMID:8354695; 2 more
- Muc5ac: (TS28, knock-in reporter) PMID:24194600
- Skp1: (TS23, RNA in situ)
- Mcl1: (TS28, RT-PCR)
- Spag4: (TS28, knock-in reporter) PMID:24194600
- Ntng2: (TS28, northern) PMID:11804778
- Patz1: (TS23, RNA in situ)
- Mex3b (mex3 RNA binding family member B): (TS28, knock-in reporter) PMID:24194600
- P4ha1: (TS20, RNA in situ)
- Cbln1: (TS20, RT-PCR) PMID:32274496; (TS20, RT-PCR) PMID:16844427; 10 more
- Rpusd2: (TS28, knock-in reporter) PMID:24194600
- Arhgdig: (TS28, northern) PMID:8939998
- Grk6: (TS28, northern) PMID:10506199
- Arhgef12: (TS28, northern) PMID:12799088; (TS28, knock-in reporter) PMID:24194600; 1 more
- Tmprss15: (TS22, RNA in situ) PMID:12466854
- Rhbdf1: (TS28, northern) PMID:8838797; (TS28, knock-in reporter) PMID:24194600
- Siglec15: (TS28, RT-PCR) PMID:30833750
- Foxk1: (TS23, RNA in situ)
- Atf7ip2: (TS21, RNA in situ); (TS20, RT-PCR) PMID:16850184; 6 more
- Tgfb1i1: (TS21, RNA in situ) PMID:19334288
- Vsig1: (TS28, RT-PCR) PMID:21991385; (TS28, RT-PCR) PMID:25725066; 2 more
- Nsun5: (TS28, knock-in reporter) PMID:24194600
- Sh3gl2: (TS28, northern) PMID:10816441
- Dse: (TS28, knock-in reporter) PMID:24194600
- Lum: (TS28, knock-in reporter) PMID:24194600
- Hoxd9: (TS23, RNA in situ) PMID:21267068; (TS23, RNA in situ); 2 more
- Trim30b: (TS28, knock-in reporter) PMID:24194600
- Hspa4l: (TS28, immunohistochemistry) PMID:19520787; (TS28, RT-PCR) PMID:17431699; 1 more
- Sox9 (SRY (sex determining region Y)-box 9): (TS21, RT-PCR) PMID:25142465; (TS21, RT-PCR) PMID:18250097; 83 more
- Gjb2: (TS25, RT-PCR) PMID:15255617
- 4931422A03Rik: (TS28, knock-in reporter) PMID:24194600
- Rnf44: (TS23, RNA in situ)
- Tmem147: (TS21, RNA in situ)
- Lat2 (linker for activation of T cells family, member 2): (TS28, RT-PCR) PMID:11003705
- Htr7: (TS28, knock-in reporter) PMID:24194600; (TS28, RT-PCR)
- Jph1: (TS28, northern) PMID:10949023
- Rnf115: (TS23, RNA in situ)
- Tmeff1: (TS28, RT-PCR) PMID:11025219
- Gtf2ird2: (TS23, RNA in situ)
- Gria4: (TS21, RNA in situ); (TS28, RT-PCR); 1 more
- Cenpo: (TS28, knock-in reporter) PMID:24194600; (TS23, RNA in situ) PMID:21267068
- Kif17: (TS28, western) PMID:23229519
- Pfdn6 (prefoldin subunit 6): (TS28, knock-in reporter) PMID:24194600; (TS28, RT-PCR) PMID:15112104
- Kras: (TS28, RT-PCR)
- Alpi: (TS28, RT-PCR) PMID:31289197
- Chil4: (TS28, RT-PCR) PMID:25294623
- Trpv2: (TS23, RNA in situ) PMID:21267068
- Slc2a2: (TS28, knock-in reporter) PMID:24194600
- Elovl1: (TS28, RT-PCR) PMID:21574244
- Anxa11: (TS24, RNA in situ) PMID:16127703; (TS22, RNA in situ) PMID:16127703; 2 more
- Dpp6: (TS28, northern) PMID:9811881
- Zfy1: (TS23, RNA in situ); (TS20, immunohistochemistry) PMID:1449792; 16 more
- Lefty2: (TS21, RT-PCR) PMID:23034635; (TS21, RT-PCR) PMID:22396454; 6 more
- Heatr1: (TS23, RNA in situ) PMID:21267068
- Phf1: (TS23, RNA in situ)
- Trp53bp2: (TS28, knock-in reporter) PMID:24194600
- Atp2b1: (TS28, knock-in reporter) PMID:24194600
- Zfp830: (TS28, knock-in reporter) PMID:24194600; (TS28, northern) PMID:15988037
- Ddx3y: (TS23, RT-PCR) PMID:16728723; (TS28, western) PMID:20543856; 6 more
- Ppp2r5d: (TS28, northern) PMID:15095873
- Mir696: (TS23, RNA in situ) PMID:21267068
- Gm2381: (TS23, RNA in situ)
- Il34: (TS28, RT-PCR) PMID:20504948

Identifier: EMAPA:17972
Parent terms: is a gonad; is a organ; is a male reproductive gland or organ; part of male reproductive system
Child terms with annotated genes: mediastinum testis (3); rete testis (27); seminiferous cord (806); interstitium of the testis (307); tunica albuginea of testis (18); primary sex cord (928); developing vasculature of testis (56); vasculature of testis (26); seminiferous tubule (775); testis cortical region (7); testis medullary region (6); testis mesenchyme (48); testis epithelium (83)
